Organism: Mus musculus
Source: Enrichr library MGI Mammalian Phenotype Level 4 2024
Set type: genes associated with a phenotype
Resource: http://www.informatics.jax.org/

Genes (13):
- Agt (angiotensinogen)
- Cyp11a1 (cytochrome P450, family 11, subfamily a, polypeptide 1)
- Cyp11b1 (cytochrome P450, family 11, subfamily b, polypeptide 1)
- CYP2C23P
- Hsd11b2 (hydroxysteroid 11-beta dehydrogenase 2)
- Mc2r (melanocortin 2 receptor)
- Pomc (pro-opiomelanocortin-alpha)
- Scnn1b (sodium channel, nonvoltage-gated 1 beta)
- Slc4a5 (solute carrier family 4, sodium bicarbonate cotransporter, member 5)
- Slc5a2 (solute carrier family 5 (sodium/glucose cotransporter), member 2)
- Star (steroidogenic acute regulatory protein)
- Tgfb1 (transforming growth factor, beta 1)
- Wnk4 (WNK lysine deficient protein kinase 4)

Set: Decreased Circulating Aldosterone Level MP:0002667
